Organism: Homo sapiens
Source: ChEA3 tissue library, liver
Content: genes co-expressed with the factor in samples of this tissue

Co-expressed genes (300):
HAUS3 ZNF283 ZNF200 ZNF583 TMEM209 MAPKAPK5 ZNF430 ZNF766 ZNF383 ZNF410 HSPA14 ZNF829 ZNF101 IQCC ZNF845 ZNF701 MYNN MED6 ZBTB35 ZNF140 ZNF816 ZNF569 NAE1 C3orf38 RIOK2
GMEB1 ZNF613 ZNF708 ZNF846 ZNF221 ORC3 ZNF765 ZNF573 ATCAY FAM204A SASS6 DUS2 ZNF426 ZNF891 ZNF273 AC025335.1 GPS2P1 EIF2B2 CTD-2026D20.3 TAF1A MNAT1 MCPH1 NKAP RAB28 TTC5
ZNF724 ZNF321P CTDSPL2 HAUS2 ZNF260 COQ7 ERCC8 DYNC2LI1 VBP1 ZNF136 KRT18P31 NUP37 ZNF549 CNOT10 DFFB PRELID2 ZFP30 ZNF396 OBI1 OR2A4 SPECC1L-ADORA2A LRIF1 PALB2 KLHL27 CNOT2
NUP107 CEP19 IFT38 ZNF468 ZNF543 MTF2 HUS1 COG2 ZNF28 ZFP82 E2F5 MRE11 ZNF670 PIGBOS1 YEATS4 RP11-449H3.3 RP11-286N22.8 KRT18P7 STAM ATP6V0A2 ZNF420 ELP4 ZNF665 METTL6 GDPD1
RAD17 THUMPD2 ZSCAN32 NANOG WDR31 MCM9 CCDC27 NME6 ZNF431 RP11-58E21.1 SMIM8 LBHD1 MRPL42 ZNF143 TMEM258 TMF1 SRI VRK1 ZNF250 NMNAT1 PRR4 ZNF382 TSPAN10 RTCA ZNF14
CBLL1 SENP8 ZNF551 KRT8P46 PPP1R12A MISO1 SLC25A51 ZNF714 ZNF404 GALNT11 CENPL ZNF649 ZCCHC7 BCCIP ZNF620 CWC15 ZNF669 HMGN2P46 IFT56 VTI1A TBP MAD2L1 MAP9 THAP3 FDXACB1
ESCO2 TBC1D7 AC073551.1 RBM48 ZNF793 RP11-705C15.2 ZNF880 RP11-13L2.1 TRNAU1AP ZNF544 ZNF35 CFAP20DC RAD1 RP11-586D19.1 AP001506.1 ZNF439 WRN RP3-369A17.6 DUSP11 FAM153CP AMZ2 CHST6 GCC2 TMEM191C CCDC138
VPS50 MED7 RP11-252A24.2 ATAD2B ZNF677 RP11-983C2.1 YIPF4 FBXO16 CREB1 TTC21B ZNF345 FSAF1 STK4 SAAL1 ZNF571 SLC38A6 CCDC112 VRK2 HNRNPA1L3 UBE2Q2P2 TMEM87A VPS33A LLPH ZNF85 AFG2A
CTD-3073N11.7 APIP C2orf81 PCDH11Y FAM217B RP11-849H4.2 IGLVIV-53 ZNF529 ARK2N PSMD6 H3-3B DPH6 ZNF154 TUBD1 ARPC4-TTLL3 GINS4 PRR20FP ZNF850 RP11-14J7.1 AP4E1 RP5-1014O16.10 CST2P1 AC010518.2 LSMEM2 OR10R3P
RBM4B RP11-521D12.4 OR51H1 ZNF611 RP11-17M15.4 ZNF836 DBF4 VIPR2 TBCCD1 RP11-683L23.6 H2ACP1 RP11-33B1.1 RP11-286B5.1 UBE2Q2P4Y UBE2Q2P5Y RP11-366N18.5 AF254982.2 RP11-12D5.6 RP13-483F6.2 RHBDL2 ADAT1 RP11-321E2.11 CTD-3138B18.4 RP11-200A13.3 SIGLEC21P
ZUP1 ZNF555 MED17 ATG10 ZNF548 RP4-800O15.3 RP11-578F21.13 CHRNA5 AC004866.3 OR2J1 AC096649.1 CDC123 FRG1HP EFCAB11 ZNF226 DISP2 RP11-464I4.1 SRFBP1 RP11-417D4.1 RP11-427G18.1 AC008173.1 KRABD5 RP11-726G23.3 OR14A16 DEFB130A
MTCO3P46 RP11-1236K1.1 ZNF570 ZNF718 DRAXIN ZNF639 DCUN1D2 SUMO2P2 ZNF394 RP4-562D20.2 USP9YP31 AC005176.3 AVL9 ZNF267 PCLAF TSEN2 RP11-1360M22.10 CRLF3 SHQ1 SPIN4 AC156455.2 RPL23AP74 DNAAF10 SMIM26 RP11-554L12.3

Transcription factor: ZNF567 (zinc finger protein 567)
